Organism: Homo sapiens
Source: Harmonizome dataset GO Biological Process Annotations
Set type: biological process
Association: gene-biological process associations from curated gene annotations
Measurement: association by literature curation

Genes (83):
PDCD2, CASP14, TNFRSF10A, FADD, PIDD1, FASLG, LCK, IFT57, COL4A3, BCL2L13, CASP8, VCP, FAS, TNFRSF10B, EIF2AK3, DAP, JAK2, S100A9, PYCARD, NKX3-1, CYCS, APAF1, NLRP12, PPARG, BCL2L10,
IFI27, PML, NLRP3, CASP3, F3, FAM162A, DLC1, TNFSF15, RACK1, BAD, ANP32B, S100A8, TRAF2, BOK, CDKN1B, F2R, RIPK1, RPS27L, MTCH1, MUL1, MAPK9, BID, TRADD, SENP1, XDH,
SNCA, CASP2, BAX, CTSH, CASP8AP2, SMAD3, HSPD1, CASP9, AIFM1, DIABLO, CARD8, NLRC4, BAK1, CFLAR, NLRP1, CASP10, MAP3K5, CCK, TNFSF10, TNF, ACER2, PDCD6, P2RX1, NOD1, CASP7,
CASP1, CRADD, ROBO1, EGLN3, HIP1, PMAIP1, HSPE1, BEX3

Gene list: activation of cysteine-type endopeptidase activity involved in apoptotic process
Any process that initiates the activity of the inactive enzyme cysteine-type endopeptidase in the context of an apoptotic process. (Gene Ontology, GO_0006919)
Link: http://amigo.geneontology.org/amigo/term/GO:0006919
